Organism: Xenopus tropicalis
Source: Gene Ontology annotations
Aspect: biological process
Evidence codes: IBA biological aspect of ancestor; IEA electronic annotation

Genes annotated directly (2):
- fbxo43 (F-box protein 43): acts upstream of or within, IEA | involved in, IBA
- fbxo5 (F-box protein 5): acts upstream of or within, IEA | involved in, IBA

Genes annotated directly: involved in, IBA (4):
bora, cdca2, mki67, cul9

Further genes annotated to more specific terms (28):
anapc11, anapc15, anapc5, anapc7, btc, bub1, bub1b, bub3, cdc16, cdc23, cdk5rap2, cul3, igf2, igf3, klhl22, kntc1, lcmt1, mad1l1, mad2l1, ndc80, nme6, spdl1, tex14, tgfa, ttk,
znf207, zw10, zwilch

GO term: regulation of mitotic nuclear division
Any process that modulates the frequency, rate or extent of mitosis.
Identifier: GO:0007088
Synonyms: regulation of mitosis
Parent terms: is a regulation of mitotic cell cycle; is a regulation of cell cycle process; is a regulation of nuclear division
Regulates: regulates mitotic nuclear division
Child terms with annotated genes: negative regulation of mitotic nuclear division (15); positive regulation of mitotic nuclear division (10); regulation of mitotic cell cycle spindle assembly checkpoint (4)
